retinoic acid binding (GO:0001972)
Mus musculus, miEAA, GO Annotations indirect mature

microRNAs (15):
mmu-miR-3086-3p, mmu-miR-7b-5p, mmu-miR-3473c, mmu-miR-1952, mmu-miR-343, mmu-miR-466k, mmu-miR-302a-3p, mmu-miR-466l-5p, mmu-miR-698-3p, mmu-miR-466d-5p, mmu-miR-1912-3p, mmu-miR-15a-5p, mmu-miR-297a-5p, mmu-miR-466i-5p, mmu-miR-653-5p
